Organism: Homo sapiens
Source: Harmonizome dataset GO Biological Process Annotations 2025
Set type: biological process
Association: gene-biological process associations from curated gene annotations
Measurement: association by literature curation

Genes (29):
- AMBRA1 (autophagy and beclin 1 regulator 1)
- CERS1 (ceramide synthase 1)
- CSNK2A2 (casein kinase 2 alpha 2)
- DELE1 (DAP3 binding cell death enhancer 1)
- DNM1L (dynamin 1L)
- EIF2AK1 (eukaryotic translation initiation factor 2 alpha kinase 1)
- FBXL4 (F-box and leucine rich repeat protein 4)
- FBXO7 (F-box protein 7)
- FBXW7 (F-box and WD repeat domain containing 7)
- FKBP8 (FKBP prolyl isomerase 8)
- FZD5 (frizzled class receptor 5)
- GSK3A (glycogen synthase kinase 3 alpha)
- IRGM (immunity related GTPase M)
- NOD2 (nucleotide binding oligomerization domain containing 2)
- PARL (presenilin associated rhomboid like)
- PINK1 (PTEN induced kinase 1)
- PPTC7 (protein phosphatase targeting COQ7)
- PRKN (parkin RBR E3 ubiquitin protein ligase)
- RBX1 (ring-box 1)
- SLC25A4 (solute carrier family 25 member 4)
- SLC25A5 (solute carrier family 25 member 5)
- SLC6A4 (solute carrier family 6 member 4)
- SREBF1 (sterol regulatory element binding transcription factor 1)
- SREBF2 (sterol regulatory element binding transcription factor 2)
- STUB1 (STIP1 homology and U-box containing protein 1)
- TSC2 (TSC complex subunit 2)
- UBE2A (ubiquitin conjugating enzyme E2 A)
- USP36 (ubiquitin specific peptidase 36)
- VPS13D (vacuolar protein sorting 13 homolog D)

Set: regulation of mitophagy
Link: http://amigo.geneontology.org/amigo/term/GO:1901524
